Gene set: Primary pulmonary hypoplasia_Lung Tissue_GSE1363
Species: Homo sapiens
Database: Harmonizome dataset GEO Signatures of Differentially Expressed Genes for Diseases
Study: GSE1363
Link: http://www.ncbi.nlm.nih.gov/geo/query/acc.cgi?acc=GSE1363
Set type: disease perturbation
Association: gene-disease associations by differential expression of gene following disease perturbation
Measurement: gene expression by microarray

Increased expression (300):
TSLIG2, LAMP1, LYVE1, DLX1, THUMPD3, TM9SF1, TMEM268, EPN1, BROX, VPS37C, TXNRD1, SHMT1, GDPD5, LTC4S, DPP7, DAPK2, FBP1, SEPTIN11, SLC25A15, PDE6B, RPAP1, OGG1, REEP5, IRF5, KHDC1L,
ILKAP, KCNQ1, FASTKD4, LBP, RPIA, ILF3, GCK, ATP6V1E1, PHLDA1, GALNT1, RAE1, RGS14, RAB4A, EMC3, PPM1M, DPP4, PGLYRP1, TSPO2, FBXL15, TIAM2, RPS2, ZNF598, ITGB5, SPINT2, FOXB1,
COL9A2, NFKB1, ALG3, RNGTT, ZNHIT2, TCTA, FTH1, SIDT2, F7, RNF123, HIRA, ILRUN, THAP12, PSEN2, LCOR, DNAI4, DDX19B, GOLGA5, NAGLU, CLGN, SYNJ2BP, PCID2, SULT1C3, PRPSAP2, ATF5,
ATP1B1, P2RX6, SFXN2, PTK2B, BIRC2, HBG2, METTL17, EPN2, ZFPM1, EPAS1, IRX3, GPAM, TLK2, GLCE, GSTA5, DHRS7, AKT1S1, RRAGD, RPS6KA1, MPP3, SSNA1, CHERP, PABPC4, CRAT, KIAA0319L,
MIF4GD, SPATA13, GCDH, B4GALNT2, FEZ2, CANT1, HOXA7, FER, RASGRP2, TXN2, EVL, RAB33B, PLA2G1B, NCOR1, PIP4K2C, COMT, SLC25A39, CACNA1B, ADGRB1, KALRN, INTS7, CNPY2, MCM6, TWSG1, PTDSS2,
MGAT1, CHRNG, ROBO1, PEX14, SLC22A25, POLR2L, STK24, KSR1, MFSD1, ETF1, CANX, ACSS1, TUBB2A, TMEM168, SMO, SERPINA6, ZMIZ2, TYRO3, GAA, FAM110A, PKDCC, ATP5F1D, GRIK2, NFIB, MATN2,
TBC1D21, AEBP2, FRYL, TCN2, CTNNA2, CHAD, PUM3, CUL7, NINJ1, PRKD2, SFTPB, INVS, NCOA5, TRDMT1, RPL8, COX4I1, NGEF, NMD3, HSD17B4, SLC39A7, UBE2H, RNPEP, ST3GAL1, NT5DC2, PCNP,
NEURL4, SLC25A47, ZMYM4, SLC35D1, TARS2, ERN2, IGF2BP2, DDHD2, ACAA2, KLC4, MBTD1, POLR2C, CTSH, STXBP2, SND1, DNAJA3, BACC1, KLHDC2, GPR27, ANAPC11, C1QTNF12, EHD1, RNF181, SETDB1, DSTN,
PHKA1, SLC25A45, PREP, KCNJ15, CHD8, FKBP5, SEC22B, CCKAR, LTA, GNE, BATF3, IL4, IRF2BP1, SLC6A13, ST6GALNAC4, IFT25, RACK1, ARMC10, SOX13, KRT25, PHLDA3, EFNA3, VAPB, TENT5C, RNF10,
PLCG2, OAZ2, CRADD, AHCY, NUCB1, RXRB, RPL13A, GLYATL1, MUSK, METTL8, RPL13, IL16, SRCIN1, SLC23A3, ASS1, SRSF6, NID2, CDK2AP2, ANKZF1, PRKCD, KANSL2, NSG2, SUGP2, PSMD9, TMEM109,
TRAF3IP2, UBQLN4, FKBP4, LOXL1, RPS5, MAP1LC3A, CD3G, TSPAN33, ERCC3, ESRP2, ZFYVE19, GCAT, CYP2C8, G6PC3, IL2, WFDC2, FOXD1, GPN2, ITGB1BP1, STARD10, ZBTB16, ZBTB45, IKZF4, POU2F1, PTGES,
SRCAP, PSME3, H2AC21, SMAP2, BAD, MC1R, MLLT1, NOC4L, BAG6, PPIL2, SNCG, POMT1, SUDS3, NHERF2, DRD4, GMPPB, STMN2, SEC61A1, SLC34A2, VAC14, HERC2, FAH, UCK1, NUP88, RAB5C

Decreased expression (300):
BCL10, MOGS, DNASE1L1, PHLPP1, RNF2, GEM, CYP51A1, CACNA2D3, MINDY1, DHRS7B, FGF7, HCK, GTF2E2, SNRNP40, S1PR1, FAM117A, ZIC1, KRT7, SP1, CREB1, IL13RA1, SMG5, ATP5MC2, BTG2, EMP1,
PJA1, CCND3, EMD, CSNK2A2, OSTF1, PAK1IP1, RNF208, RPS7, PDPN, MTMR9, SUGT1, SPA17, PHLDB1, MTA2, TUFM, NEDD1, MANF, PEG3, FKBP3, NCAM2, CUL4A, COQ9, PSIP1, CDC34, CD2AP,
MESP2, NDUFAF1, GSTM3, BCL6B, AHNAK, SLC6A6, BSN, ANGPTL4, NEK7, DNMT3A, RETN, SS18, SERINC1, TIA1, BAX, ACOT9, ACTR10, GPX5, PLS3, NUS1, CHRNA1, KLK4, FMN1, MYEF2, CCT8,
GDF15, OAT, FRZB, FGGY, OSBPL9, CDK18, PTPN12, CILP2, MGLL, CYP17A1, NFIX, PPT1, PYGB, BCAN, GPD1, GNAS, SHC3, ALDH1A2, KCNB1, CASK, PNOC, HS2ST1, EIF4EBP2, TCERG1, S100A6,
DESI1, PRUNE1, TTC33, RGS16, PI4KA, ENC1, PPP3CC, ZFP36, ANKRD13C, GIMAP4, JAK2, PWP1, PRRC2A, AMOTL2, YLPM1, GHR, BRD3, MIGA2, CCL25, PTPRJ, RPN1, MMP24, MRPL50, CLNS1A, GALT,
MED12L, CLOCK, TPH1, BASP1, DAG1, SLC32A1, ACYP2, CPLX1, TIPE1, KIF5C, DR1, HDDC2, AP3B1, CEBPZ, TANC1, SF3A1, LUC7L2, DNTT, RPS12, CTNNA1, DPPA4, SUSD4, ZEB1, DNAJB8, TNPO2,
ALOX12, DDX6, IDS, PRDX3, ARPC5, SMS, MTF2, MAD2L1, COPB2, PDLIM7, KRT15, TWIST2, KL, FKBP1B, KAT2A, MLLT3, MTR, ERP29, SH3BGRL3, CSTF2T, BCL2L11, WDR26, VCAM1, BKGD, ATP2A1,
AKR1B1, HBEGF, FOXD4, VPS35, CAMP, ARL6IP1, RAP1A, IK, ALKBH5, STRA6, DTX1, TENM3, RAB4B, TRIM59, LUC7L3, ITIH1, LSM3, TBC1D23, TMOD3, SRSF7, HLA-DMB, DDC, DLST, EIF2A, CD93,
MICOS13, GJA10, CHCHD3, LIAS, CHMP4C, AGFG1, LARGE1, HOPX, CAMLG, ARID1A, ZFP92, ACADM, PEX11G, NOP53, ARMCX2, TCAP, CSDE1, CAPN10, PRRX1, SEMA3A, ANXA1, CASP2, BMPR2, SLC26A1, ETFDH,
SLIRP, ATXN10, CD86, MAL, CLCN3, IKBIP, TNC, EMC2, PDCL3, MARVELD1, PIGQ, GNAI3, HMBS, SET, VAV1, SNU13, IMP4, DNAJC9, ENDOG, PSMD14, NOP56, PSMC4, DNASE1L2, GAMT, MELK,
NUP107, SURF1, ANKRD17, METAP2, ANAPC2, MAPK1, HEMGN, ADH4, XTBD1, TPM3, SARNP, POLR2K, RBMS2, SAP18, DYNLL2, KLHL7, ACVRL1, PDE4DIP, STX2, ZNF518B, PSMD2, PADI1, OVGP1, PAIP2B, LAMTOR3,
EDNRB, HSD17B12, KDM3A, STAT3, CREM, MDN1, PRCC, ATM, SLC4A1AP, TBL1X, CNTNAP1, SLC5A11, WNK1, TOMM70, ST3GAL2, TRAF3, KRT35, CDC23, DDAH2, GPC3, NMT1, MRPL13, DMRTB1, THPO, TRMT10A
